# cellular response to pheromone

Organism: Aspergillus nidulans FGSC A4
Source: Gene Ontology annotations
Aspect: biological process
Evidence codes: IEA electronic annotation

Any process that results in a change in state or activity of a cell (in terms of movement, secretion, enzyme production, gene expression, etc.) as a result of a pheromone stimulus.

Genes annotated directly (2):
- ANIA_04561 (protein phnB): involved in, IEA
- cnaB (calcineurin regulatory subunit B): involved in, IEA

Further genes annotated to more specific terms (1):
- ste20

Identifier: GO:0071444
Synonyms: cellular pheromone response
Parent terms: is a response to pheromone; is a cellular response to chemical stimulus
Child terms with annotated genes: response to pheromone triggering conjugation with cellular fusion (1)
